deadenylation-dependent decapping of nuclear-transcribed mRNA (GO:0000290)
Homo sapiens, miEAA, GO Annotations indirect mature

microRNAs (160):
hsa-miR-302b-5p, hsa-miR-455-3p, hsa-miR-6500-3p, hsa-miR-1976, hsa-miR-4501, hsa-miR-6855-3p, hsa-miR-378a-5p, hsa-miR-6727-3p, hsa-miR-148a-3p, hsa-miR-1252-5p, hsa-miR-1910-3p, hsa-miR-6815-5p, hsa-miR-153-5p, hsa-miR-4722-5p, hsa-miR-3941, hsa-miR-6891-5p, hsa-miR-4666a-5p, hsa-miR-562, hsa-miR-4284, hsa-miR-548f-5p, hsa-miR-6760-3p, hsa-miR-466, hsa-miR-4279, hsa-miR-579-3p, hsa-miR-1323,
hsa-miR-106b-5p, hsa-miR-4672, hsa-miR-650, hsa-miR-216a-3p, hsa-miR-4252, hsa-miR-23b-3p, hsa-miR-143-5p, hsa-miR-1227-3p, hsa-miR-330-3p, hsa-miR-92a-3p, hsa-miR-1827, hsa-miR-26b-5p, hsa-miR-130b-5p, hsa-miR-23c, hsa-miR-548aw, hsa-miR-134-5p, hsa-miR-4439, hsa-miR-148b-3p, hsa-miR-512-5p, hsa-miR-3614-5p, hsa-miR-34b-3p, hsa-miR-4753-3p, hsa-miR-1304-3p, hsa-miR-4785, hsa-miR-885-3p,
hsa-miR-17-5p, hsa-miR-1236-5p, hsa-miR-30a-5p, hsa-miR-4668-3p, hsa-miR-3714, hsa-miR-3681-3p, hsa-miR-8062, hsa-miR-4465, hsa-miR-5186, hsa-miR-550b-2-5p, hsa-miR-6890-3p, hsa-miR-6829-3p, hsa-miR-4769-3p, hsa-miR-3136-5p, hsa-miR-130a-5p, hsa-miR-6820-3p, hsa-miR-6516-5p, hsa-miR-4282, hsa-miR-603, hsa-miR-3064-3p, hsa-miR-3164, hsa-miR-1286, hsa-miR-664b-3p, hsa-miR-6086, hsa-miR-192-5p,
hsa-miR-3173-3p, hsa-miR-20a-5p, hsa-miR-95-5p, hsa-miR-944, hsa-miR-2467-3p, hsa-miR-1208, hsa-miR-6778-3p, hsa-miR-6809-3p, hsa-miR-3611, hsa-miR-4294, hsa-miR-4679, hsa-miR-19a-3p, hsa-miR-3174, hsa-miR-152-3p, hsa-miR-6511a-5p, hsa-miR-24-3p, hsa-miR-4519, hsa-miR-6857-3p, hsa-miR-873-5p, hsa-miR-23a-3p, hsa-miR-335-5p, hsa-miR-6840-3p, hsa-miR-3650, hsa-miR-21-5p, hsa-miR-329-3p,
hsa-miR-452-3p, hsa-miR-5586-3p, hsa-miR-26a-5p, hsa-miR-548aj-5p, hsa-miR-5696, hsa-miR-371a-5p, hsa-miR-218-5p, hsa-miR-548g-5p, hsa-miR-548x-5p, hsa-miR-657, hsa-miR-640, hsa-miR-302d-5p, hsa-miR-455-5p, hsa-miR-4722-3p, hsa-miR-888-5p, hsa-miR-4727-5p, hsa-miR-3613-3p, hsa-miR-6821-3p, hsa-miR-4513, hsa-miR-129-5p, hsa-miR-1304-5p, hsa-miR-297, hsa-miR-93-5p, hsa-miR-6865-5p, hsa-miR-215-5p,
hsa-miR-6513-3p, hsa-miR-519d-3p, hsa-miR-1297, hsa-miR-6499-3p, hsa-miR-6730-3p, hsa-miR-193b-3p, hsa-miR-19b-3p, hsa-miR-20b-5p, hsa-miR-548o-3p, hsa-miR-362-3p, hsa-miR-33a-3p, hsa-miR-6791-3p, hsa-miR-3665, hsa-miR-4698, hsa-miR-888-3p, hsa-miR-3118, hsa-miR-1247-3p, hsa-miR-3612, hsa-miR-665, hsa-miR-8055, hsa-miR-4695-5p, hsa-miR-377-5p, hsa-miR-128-3p, hsa-miR-1468-3p, hsa-miR-4257,
hsa-miR-16-5p, hsa-miR-567, hsa-miR-6818-5p, hsa-miR-4765, hsa-miR-320a-3p, hsa-miR-6790-3p, hsa-miR-8057, hsa-miR-196a-5p, hsa-miR-6817-5p, hsa-miR-6747-3p
